TEAD4 (TEA domain transcription factor 4)
Homo sapiens, ChEA3 tissue library, heart

Content: genes co-expressed with the factor in samples of this tissue

Co-expressed genes (300):
BYSL, NOP2, DPH2, TWNK, SNRPA, MIIP, THOC6, GPR3, SLC39A1, BOP1, FBL, SNRPB, WDR5, RPL8, NOLC1, RNPS1, RRP9, YWHAH, DHX37, PISD, SLC5A6, TRAF2, DHX34, CCDC137, PPRC1,
MAP1S, NHP2, IPO4, C11orf98, SURF2, R3HDM4, ALYREF, NUP85, LRRC8A, DPM2, USP36, SH2B2, ELMO3, DCAF15, STRN4, TAF6, PDCD2L, ACD, LYPLA2, NOP16, NAT10, PSMD3, NOC2L, MTFP1, KLHDC4,
POLDIP3, RRS1, CH507-9B2.5, NUDT1, ZNF581, RTN4R, POP7, NECAB2, SMPD4, CNOT3, EFTUD2, PRKD2, RUVBL1, RPS6KA1, PRPF19, ZMYND19, SEPHS1, CPSF4, GTF2IRD1, CDC20, NACC1, KPTN, CHERP, PPP1CA, GPATCH4,
RCE1, PES1, SMARCB1, PRELID1, CDCA5, SOCS1, PKMYT1, NUP188, CLDN6, BCL2L12, REXO1, SLC25A22, VARS1, BOD1, EPHX3, B3GNT7, XAB2, SHKBP1, CLN6, ATIC, RNF4, NELFA, SF3A2, HES6, DDX51,
AEN, B4GALT3, JPT2, EIF4H, GRIK5, SARS2, MATK, POLR1D, RNASEH2A, LSR, LAS1L, PDE6G, ZNF787, YJU2, EXOSC7, TMEM216, DUS3L, FBXL12, ABCF1, EIF3G, MED26, SART1, MID1IP1, DBNDD1, RNF44,
TRIM28, PCGF2, LSM2, LMNB2, ETV4, PSMB4, TCF3, MARS2, CCDC97, XKR8, NUP62, SLC43A1, EIF5A, SMARCD1, MYBL2, MCM7, TBC1D22B, CAPG, BAK1, KIF21B, ARMC6, ATXN7L2, RPS5, SETD1A, WDR18,
DHPS, UBALD1, EIF3I, TRIB1, BUD13, UNC5A, SMYD5, NLE1, AGTRAP, CNKSR1, ERF, EDC3, PALM3, CARMIL2, CNPY3, GTPBP3, NPM3, VPS25, KCNQ2, PIAS4, HMGA1, C19orf84, NKAIN1, CYP2S1, MLST8,
RPL35, FAM131B, AATF, ZC3H3, LSM12, TRABD, SNRPA1, CCAR2, TTLL12, PHC1, GTF2H4, TEAD2, DOT1L, NECTIN2, MAD2L2, HPDL, EIF4EBP1, ZNF574, SOX8, GSK3A, BACC1, INTS15, AKR1A1, PUF60, RCC2,
GET4, LCMT1, NOC4L, GEMIN7, HTR3A, TELO2, PRKCZ, NFKB2, XRCC6, PPP4C, HSP90AB1, GGCT, CNIH2, NRM, TEDC2, ALPL, TMEM132D, PSRC1, TK1, ORAI1, SSRP1, PGAM5, COASY, ADGRG5, POR,
EPHA1, RAB38, ITPA, BICRA, RAD54L, SEMA4C, UBE2C, RUVBL2, TBCD, GAPDHP63, CKMT1A, LARGE2, RTCB, GRB7, SPATA2L, SOX15, PNKP, PLK1, ZNF48, NT5C, RPUSD1, BRMS1, KLF16, RHEBL1, FCHO1,
DPEP3, PKN3, KREMEN2, SNCB, ADAT3, N4BP3, SLC25A39, STK35, C2CD4C, GABRQ, NUDT15, SPRY4, HDGF, EEF1A1P17, ECEL1, RTBDN, ADD2, CHEK2, RPS16, FGF4, CCT2, LLNLF-173C4.2, CLASRP, CD2BP2, AC083899.3,
EGLN2, GPR143, TTC9, KDM2B, ADRM1, KRTCAP3, PAFAH1B3, ZSCAN21, CTU2, CILP2, BAG6, TBL3, DRG2, UNG, ZNF212, SPOUT1, CERS1, CLDN3, POLE3, TRMT61A, POC1A, POU3F1, SULT4A1, ABRACL, NYAP1
